lipid homeostasis
Dictyostelium discoideum, Gene Ontology annotations

Any process involved in the maintenance of an internal steady state of lipid within an organism or cell.

Identifier: GO:0055088
Parent terms: is a chemical homeostasis
Child terms with annotated genes: phospholipid homeostasis (1)
Aspect: biological process
Evidence codes: IBA biological aspect of ancestor; IEA electronic annotation

Genes annotated directly (4):
- DDB_G0274715 (hypothetical protein): involved in, IEA
- tmem56B (TMEM56 family protein 2): involved in, IBA
- tmem56C (TMEM56 family protein 3): involved in, IBA
- tmem56A (TMEM56 family protein 1): involved in, IBA

Further genes annotated to more specific terms (1):
DDB_G0289829
